TCF23 (transcription factor 23)
Homo sapiens, ChEA3 tissue library, adipose

Content: genes co-expressed with the factor in samples of this tissue

Co-expressed genes (300):
ZNF556, ATP9B, SULT1B1, ACBD7, C4orf36, RASEF, CFAP54, CYSLTR1, FSIP2, RP5-1000K24.2, ASTN2, GSG1, TMEM45A, KPNA5, SLC35E3, CA5A, LRRK1, OPHN1, MIPOL1, ADAMTSL3, HAMP, ORC4, FRK, TBC1D8B, TMEM182,
GPR82, AL023806.1, ATXN3, ZKSCAN3, HHLA1, CFAP74, NOS1, UTS2B, BLOC1S6, ABHD12B, FTO, RP11-624J6.2, CRX, MORC4, SFTPB, ZNF716, TMEM212, OLA1P3, MAB21L3, RP11-231P20.2, HRG, DAND5, PGM5P2, MCF2L2, HELB,
SH2D3A, NEDD4, PACRGL, MAST1, IYD, MYT1L, FAM228B, KCNA7, MAS1, SLC27A5, RP11-153M7.3, RP11-566K19.12, SCGB3A2, PCDH11Y, OR7D2, CCDC150, PTGES3L, DCDC1, KIAA1328, RNFT2, HMGB1P39, RPAP2, HHLA2, CEACAM22P, GABRP,
OR7E94P, ADAM3A, TERB1, MTCO1P1, ANKRD36BP2, SPC25, BCL2L15, PARP15, NCMAP, RHBG, CFAP92, UNC80, ZNF554, HERC2P8, ZNF665, HERC2P5, AC110926.4, POU2AF1, PCDH11X, FUT3, C12orf76, HAP1, CFAP97D1, SPIRE2, ADGRF1,
ZNF713, AL356289.1, ZNF774, LRTOMT, SULT2A1, C2CD3, SLC26A8, REXO1L1P, FAM227A, CTB-134H23.3, NADSYN1, LRRC57, L2HGDH, LINC02898, MROH7, ZNF620, MOBP, P2RX5-TAX1BP3, SLCO1A2, C13orf42, CALB1, CHST9, STK33, PCSK5, SLC13A5,
SLC9A4, IDO2, XKR9, IGHVII-30-43, CCDC125, NIBAN3, SGSM1, AL354828.1, FAM241A, RP11-169L17.3, C2orf81, GABRB2, SLC19A4P, RP11-153I24.5, OR4A14P, AGBL1, PRR19, ZNF793, RIMS2, MTND5P19, PCDHA9, RP11-240B13.2, KIF6, SLC6A20, TNFRSF9,
STRC, ZC3H11D, NR1I3, BCL2L14, IZUMO2, CHRNB4, HYKK, GNRHR2, RP11-58E21.1, CYP3A5, CYB5R5, RP11-526A4.1, VSIG1, HTN3, ZNF519, AC111200.2, STMND1, MDS2, WFDC1, LIN28A, ITIH6, ELOCP33, CASP14, PEX26, CTC-539A10.7,
SLC28A2, AC012513.4, CYP2B6, GYG2P1, LDHBP1, E2F3P2, AGBL4, TBC1D32, SFT2D2, CATSPERG, GNG4, ALOX12P2, TSPAN10, TMEM52B, WDPCP, PDE6A, ATP10B, CDHR4, CYP8B1, FAR2P1, ADGRG4, MTND5P32, FBXL18, SLC44A3-AS1, KCNJ6,
MAP3K15, ADGRD2, ZFP42, RP11-331G2.6, RPS6P20, CTD-2521M24.4, CLNK, BCAS4, ADAM29, LPAL2, CCDC27, MTND2P12, AP005901.1, GOLGA6L7, ZNF365, MORN3, HTR1D, PTCHD1, RP11-1217F2.9, SLC5A5, RP1L1, PRR23B, PPP5D1P, TMEM116, GPX5,
PDE4C, RPL39L, RP11-455G16.1, GABRB3, ZC3H12D, HYPK, C5AR2, AL354828.2, ACKR2, UPB1, MTND5P35, KYNU, CYP4F8, C4BPB, NPAP1, SPINK9, PRR27, KLF2P4, PSG2, ST8SIA5, MUC17, ORC6, SV2C, PATE4, RP11-208P4.1,
CACNG8, CDC20B, SPIB, SCN2B, CCDC122, CNKSR3, KIR3DX1, POU5F1, ANKRD62, SRRM1P3, KLHL33, KCNK10, ELMOD1, NOS2P3, NOPCHAP1, PLEKHD1, ZNF660, LYPD5, AP1S3, HYDIN, MTND5P13, AP006285.1, AP006285.2, ZNF670-ZNF695, RP11-10O17.1,
AC009967.3, INTU, CTD-2311M21.2, AC009299.4, UGT3A1, TLCD3B, TDRD12, MGAT4C, ASB3, RPS6KA5, GOSR1, RP11-382D8.5, AC016712.1, EYA3, RSPH10B2, SPATA31A7, CA6, MTCO1P25, CDH8, ANKLE1, HTN1, RP11-339B9.1, MTRFR, DSG3, FAM221B
